KLF10 (KLF transcription factor 10)
Homo sapiens, ChEA3 tissue library, breast

Content: genes co-expressed with the factor in samples of this tissue

Co-expressed genes (300):
ETS2, KLF4, CH507-42P11.8, MYC, NDEL1, TIPARP, PTPRE, MCL1, DUSP1, NFIL3, FOSL2, TNS4, MXD1, KLF11, KLF6, PPTC7, ITPKC, NFE2L2, THBD, IFFO2, IFNGR1, STX12, PELI1, GPR87, LRCH1,
SERPINB8, MYO1B, ZFP36, DUSP7, RAB5A, CLCF1, OVOL1, ZFP36L2, LATS2, SLC27A6, TRIB1, CAB39, KLF13, CLEC4D, SERPINB5, EOGT, IL20RB, EGR2, KCTD10, ANXA8, RPL23AP1, RNF149, SERINC1, BMAL1, JAZF1,
MPZL2, ADGRF4, BNC1, TRIM29, RNASE7, TUFT1, HIVEP2, IL1RN, KLF3, EMP1, SLC25A25, EGR1, SCPEP1, KDM6B, SOX7, ARHGEF3, ARRDC4, EFNB1, PERP, RALB, WDR47, TP63, AC006946.12, BCL2L2, AMMECR1L,
COL4A6, IER5, KRT5, JUNB, TGFBR2, CAV1, FAS, EGR3, HNRNPA1P33, B3GNT5, ANXA8L1, FZD6, NFKB1, SOWAHC, TMEM43, CSTA, RAB9A, PHLDB2, RP1-229K20.5, SLC22A15, PNRC1, SNAI2, MAPK6, ITPRIP, KLHL2,
KRT6A, USP12, YBX3, OTUD1, ABLIM3, TAB2, ZC3H7A, PTK2B, PPP1R15A, F3, EXOC6B, AVPI1, FSTL3, LMO2, CD1D, TENT5B, EMB, TXNIP, VSIR, SMURF1, MPEG1, ANGPTL4, HADHB, TANK, FEM1B,
KCTD11, SGK1, SDCBP2, DSE, RGS2, COQ10B, RNF19B, NFE2L1, SLC9B2, RP11-254B13.4, AREG, AL034550.1, PITPNB, HACD2, SEC24A, C1orf116, ELF1, SCAF8, HIF1A, PIM1, THSD1, PXN, TGFA, PICALM, TRIM16,
LAPTM4A, JMY, SPTLC1, TRAF6, MYADM, SACK1G, EFNB2, CTSS, ZBTB21, N4BP1, TICAM1, AMOTL2, SPSB1, EPAS1, SIRPA, RP11-925D8.3, CD93, TREM1, S100A10, RAB7B, GALNT3, JAG2, MTND3P12, KCTD12, TES,
MTCO3P23, MYO1E, FOLR3, KLF5, EPGN, ZBTB49, RAPGEF2, CYRIA, CAMSAP2, BCL2A1, PCDHGB7, TLL1, HCAR3, ARRDC3, CYP26B1, ACVR1, SOCS3, RP11-272L13.4, SNRK, KLF9, AIF1, ADRB2, ARL8A, SLC31A2, RNF6,
TUT7, MAP2K1, DLK2, MARVELD1, NOB1, CLASP1, SMAD3, NRBF2, EIF4E3, GADD45A, ZUP1, GAREM1, PLEKHA3P1, SPESP1, C17orf107, FCN1, HBEGF, CYLD, COL17A1, EBLN2, JUN, KRT17, SRF, IRF6, LAMB3,
GADD45B, ZFP92, METAP1, MTND5P32, HOXA1, PRRG1, STX11, LUZP1, EHBP1, CSRNP1, BCL2L2-PABPN1, DUSP11, ZBED2, NLRP3, ITGB4, SGMS2, RMP64, TGFBI, PRKAG2, NDFIP2, TMPRSS11F, TNFRSF12A, BACH1, LIMA1, CEACAM4,
KCTD9P1, CASP1, TOR1AIP1, NHEJ1, ADAM17, TTC7A, LMBRD1, DLL1, RP11-1223D19.2, TGIF1, ELL2, P2RY13, GM2A, TSHZ3, NR3C1, PPL, B3GNT2, ETV3, SERPINB13, CD58, VCPKMT, SPCS3, PNLIPRP3, EGFLAM, ZNF597,
GJB5, TNFAIP1, CTD-2370N5.3, DSG3, IFI16, MORC3, RAB3GAP1, TLCD3A, JAK1, LCP1, STOM, CHSY1, EIF2AK3, HADHA, MCC, GNA15, TNF, SLC22A5, AQP9, PRICKLE2, RBMS1P1, PYGL, CBLL1, LYZ, CXCR1
